Compounds and their targets, Probes & Drugs
Organism: Homo sapiens
Each line gives the genes, then the name.

FAAH (covalent; biochemical pActivity 8.48; cellular pActivity 8.48) -> PD138489
FAAH (covalent; biochemical pActivity 8.49) -> PD139549
FAAH (covalent; biochemical pActivity 8.52) -> PD139691
FAAH (covalent; biochemical pActivity 8.57) -> PD167866
FAAH (covalent; biochemical pActivity 8.57; cellular pActivity 8.57) -> PD138495
FAAH (covalent; biochemical pActivity 8.62) -> PD139554
FAAH (covalent; biochemical pActivity 8.62; cellular pActivity 8.62) -> PD138492
FAAH (covalent; biochemical pActivity 8.68) -> PD139270
FAAH (covalent; biochemical pActivity 8.69) -> PD140022
FAAH (covalent; biochemical pActivity 8.7) -> PD139545
FAAH (covalent; biochemical pActivity 8.74) -> PD139548
FAAH (covalent; biochemical pActivity 8.8) -> PD139553
FAAH (covalent; biochemical pActivity 8.85); CES1D (biochemical pActivity 6.34) -> PD139266
FAAH (covalent; biochemical pActivity 8.89; cellular pActivity 8.89) -> PD138491
FAAH (covalent; biochemical pActivity 9.0; cellular pActivity 9.0) -> PD138487
FAAH (covalent; biochemical pActivity 9.0; cellular pActivity 9.0) -> PD138494
FAAH (covalent; biochemical pActivity 9.1); CES1D (biochemical pActivity 6.12) -> PD139263
FAAH (covalent; biochemical pActivity 9.15); CES1D (biochemical pActivity 6.3) -> PD139268
FAAH (covalent; biochemical pActivity 9.3) -> PD139688
FAAH (covalent; biochemical pActivity 9.33) -> PD137013
FAAH (covalent; biochemical pActivity 9.44) -> PD137009
FAAH (covalent; biochemical pActivity 9.54) -> PD137012
FAAH (covalent; biochemical pActivity 9.72) -> PD137002
FAAH (covalent; biochemical pActivity 9.8) -> PD137006
FAAH (covalent; biochemical pActivity 9.8); MGLL (biochemical pActivity 7.26) -> PD137014
FAAH (inhibitor; biochemical pActivity 7.12; drug target); CYP2D6 (biochemical pActivity 4.79) -> JNJ-42165279
FAAH (inhibitor; biochemical pActivity 7.22) -> BIA 10-2639
FAAH (inhibitor; biochemical pActivity 7.22; cellular pActivity 7.31); CES2 (biochemical pActivity 6.58) -> BIA 10-2474
FAAH (inhibitor; biochemical pActivity 7.42) -> example 13 [WO2009109743]
FAAH (inhibitor; biochemical pActivity 7.57) -> URB937
FAAH (inhibitor; biochemical pActivity 7.85); MGLL (inhibitor; biochemical pActivity 6.84) -> CAY10499
FAAH (inhibitor; biochemical pActivity 8.0) -> MM-433593
FAAH (inhibitor; biochemical pActivity 8.22) -> compound 19y [Kiss et al., 2011]
FAAH (inhibitor; biochemical pActivity 8.4); FAAH2 (inhibitor; biochemical pActivity 7.24) -> ASP-8477
FAAH (inhibitor; biochemical pActivity 8.72); MGLL (inhibitor; biochemical pActivity 5.85); ABHD6 (inhibitor; biochemical pActivity 6.19) -> SA 57
FAAH (inhibitor; biochemical pActivity 9.07); MTNR1B (agonist; biochemical pActivity 8.77; cellular pActivity 8.77); MTNR1A (agonist; biochemical pActivity 9.11; cellular pActivity 9.11) -> UCM1341
FAAH (inhibitor; covalent) -> Methyl α-Linolenyl Fluorophosphonate
FAAH (inhibitor; covalent) -> PD193147
FAAH (inhibitor; covalent; biochemical pActivity 6.6; cellular pActivity 7.74) -> PF-3845
FAAH (inhibitor; covalent; biochemical pActivity 7.4; cellular pActivity 8.05); LIG1 (biochemical pActivity 8.52); FAAH2 (inhibitor; biochemical pActivity 8.15; cellular pActivity 7.87) -> OL-135
